Organism: Saccharomyces cerevisiae S288C
Source: Saccharomyces Genome Database phenotype annotations

Genes whose perturbation gives this phenotype (1):
- SPT5 (transcription elongation factor SPT5): reduction of function, classical genetics PMID:26945063

Phenotype: inviable (sirolimus)
Parent terms: is a inviable
